# G-protein beta:gamma signalling

Organism: Rattus norvegicus
Source: Reactome, Enrichment Map gene sets
Note: members projected from human orthologs

Genes (25):
- Akt1 (AKT serine/threonine kinase 1)
- Akt2 (AKT serine/threonine kinase 2)
- Akt3 (AKT serine/threonine kinase 3)
- Arhgef6 (Rac/Cdc42 guanine nucleotide exchange factor 6)
- Cdc42 (cell division cycle 42)
- Gnb1 (G protein subunit beta 1)
- Gnb2 (G protein subunit beta 2)
- Gnb3 (G protein subunit beta 3)
- Gnb4 (G protein subunit beta 4)
- Gnb5 (G protein subunit beta 5)
- Gng10-ps1 (G protein subunit gamma 10, pseudogene 1)
- Gng11 (G protein subunit gamma 11)
- Gng12 (G protein subunit gamma 12)
- Gng3 (G protein subunit gamma 3)
- Gng4 (G protein subunit gamma 4)
- Gng5 (G protein subunit gamma 5)
- Gng7 (G protein subunit gamma 7)
- Gng8 (G protein subunit gamma 8)
- Gngt1 (G protein subunit gamma transducin 1)
- Pak1 (p21 (RAC1) activated kinase 1)
- Pdpk1 (3-phosphoinositide dependent protein kinase-1)
- Pik3cg (phosphatidylinositol-4,5-bisphosphate 3-kinase, catalytic subunit gamma)
- Pik3r5 (phosphoinositide-3-kinase, regulatory subunit 5)
- Pik3r6 (phosphoinositide-3-kinase, regulatory subunit 6)
- Rhoa (ras homolog family member A)

Identifier: R-RNO-397795.1
